RGSL1 (Homo sapiens): relations recorded in curated interaction databases

RGSL1 interacts with D2HGDH (BioGRID) [PMID 35831314]; DCUN1D1 (IntAct/BioGRID) [PMID 21145461]; MAGT1 (IntAct/BioGRID) [PMID 30021884]; REXO2 (BioGRID) [PMID 35831314]; RIGI (BioGRID) [PMID 32513696]; SOX4 (BioGRID) [PMID 25969425].